Organism: Mus musculus
Source: miEAA, GO Annotations indirect mature

microRNAs (115):
mmu-miR-712-5p mmu-miR-335-3p mmu-miR-133b-3p mmu-miR-5101 mmu-miR-122-5p mmu-miR-208a-5p mmu-miR-20b-5p mmu-miR-34a-5p mmu-miR-125a-3p mmu-miR-149-5p mmu-miR-362-3p mmu-miR-16-5p mmu-miR-324-3p mmu-miR-3963 mmu-miR-704 mmu-miR-1264-3p mmu-miR-221-3p mmu-miR-429-3p mmu-miR-466l-5p mmu-miR-17-5p mmu-miR-155-5p mmu-miR-709 mmu-miR-1946b mmu-miR-27b-3p mmu-miR-467a-5p
mmu-miR-195a-5p mmu-miR-466i-3p mmu-miR-30a-5p mmu-miR-93-5p mmu-miR-706 mmu-miR-3079-5p mmu-miR-665-3p mmu-miR-222-3p mmu-miR-466a-5p mmu-miR-466q mmu-miR-503-5p mmu-miR-20a-5p mmu-miR-546 mmu-miR-1946a mmu-miR-15a-5p mmu-miR-6951-3p mmu-miR-466p-5p mmu-miR-292a-5p mmu-miR-1904 mmu-miR-298-5p mmu-miR-3098-3p mmu-miR-804 mmu-miR-539-3p mmu-miR-499-5p mmu-miR-465c-3p
mmu-miR-1195 mmu-miR-193b-3p mmu-miR-542-3p mmu-miR-210-3p mmu-miR-290a-5p mmu-miR-497a-5p mmu-miR-146a-5p mmu-miR-340-5p mmu-miR-27a-3p mmu-miR-9-5p mmu-miR-342-3p mmu-miR-129b-5p mmu-miR-466e-5p mmu-miR-759 mmu-miR-375-3p mmu-miR-466d-5p mmu-miR-669h-5p mmu-miR-672-3p mmu-miR-3105-3p mmu-miR-146b-5p mmu-miR-7116-3p mmu-miR-135b-5p mmu-miR-139-5p mmu-miR-449a-5p mmu-miR-190a-5p
mmu-miR-329-3p mmu-miR-541-5p mmu-miR-760-3p mmu-let-7b-5p mmu-miR-377-3p mmu-miR-181a-5p mmu-miR-124-3p mmu-miR-466k mmu-miR-29b-3p mmu-miR-3082-5p mmu-miR-466i-5p mmu-miR-135a-5p mmu-miR-5135 mmu-miR-467f mmu-miR-204-5p mmu-miR-301b-3p mmu-miR-34b-5p mmu-miR-3100-3p mmu-miR-466f-3p mmu-miR-465b-3p mmu-miR-3089-5p mmu-miR-24-3p mmu-miR-1199-5p mmu-miR-466f-5p mmu-miR-381-3p
mmu-miR-150-5p mmu-miR-106b-5p mmu-miR-17-3p mmu-miR-23a-3p mmu-miR-1187 mmu-miR-106a-5p mmu-miR-669c-3p mmu-miR-126a-3p mmu-miR-1942 mmu-miR-23b-3p mmu-miR-543-3p mmu-miR-26a-5p mmu-miR-465a-3p mmu-miR-129-5p mmu-miR-3095-5p

microRNA set: ovarian follicle development (GO:0001541)
